PD226410
Homo sapiens, Probes & Drugs

Targets (11):
- ALDH1A1 (aldehyde dehydrogenase 1 family member A1): biochemical pActivity 4.5
- AMPC: biochemical pActivity 6.05
- BLM (BLM RecQ like helicase): biochemical pActivity 4.75
- FTL (ferritin light chain): biochemical pActivity 4.45
- KDM4E (lysine demethylase 4E): biochemical pActivity 4.5
- KMT2A (lysine methyltransferase 2A): biochemical pActivity 4.5
- L3MBTL1 (L3MBTL histone methyl-lysine binding protein 1): biochemical pActivity 4.9
- MEN1 (menin 1): biochemical pActivity 4.5
- POLB (DNA polymerase beta): biochemical pActivity 5.05
- RECQL (RecQ like helicase): biochemical pActivity 4.53
- TDP1 (tyrosyl-DNA phosphodiesterase 1): biochemical pActivity 5.3
